# Proliferative retinopathy

Organism: Homo sapiens
Source: Enrichr library DisGeNET
Set type: genes associated with a disease
Resource: https://www.disgenet.org

Genes (42):
- ACE (angiotensin I converting enzyme)
- ADH1B (alcohol dehydrogenase 1B (class I), beta polypeptide)
- ADRB3 (adrenoceptor beta 3)
- AGT (angiotensinogen)
- AGTR1 (angiotensin II receptor type 1)
- AKR1B1 (aldo-keto reductase family 1 member B)
- ALB (albumin)
- ALDH2 (aldehyde dehydrogenase 2 family member)
- ANGPT2 (angiopoietin 2)
- BDNF (brain derived neurotrophic factor)
- CCL5 (C-C motif chemokine ligand 5)
- CETP (cholesteryl ester transfer protein)
- CXCL12 (C-X-C motif chemokine ligand 12)
- ELP4 (elongator acetyltransferase complex subunit 4)
- EPHB4 (EPH receptor B4)
- EPO (erythropoietin)
- ETS1 (ETS proto-oncogene 1, transcription factor)
- FLNA (filamin A)
- GCK (glucokinase)
- GRB2 (growth factor receptor bound protein 2)
- GYPA (glycophorin A (MNS blood group))
- GYPB (glycophorin B (MNS blood group))
- GYPE (glycophorin E (MNS blood group))
- HLA-A (major histocompatibility complex, class I, A)
- HNF1A (HNF1 homeobox A)
- HNF4A (hepatocyte nuclear factor 4 alpha)
- ID2 (inhibitor of DNA binding 2)
- INS (insulin)
- JAM3 (junctional adhesion molecule 3)
- LIPG (lipase G, endothelial type)
- LPL (lipoprotein lipase)
- MIR150 (microRNA 150)
- MMP10 (matrix metallopeptidase 10)
- MTHFR (methylenetetrahydrofolate reductase)
- OR10A4 (olfactory receptor family 10 subfamily A member 4)
- PAX6 (paired box 6)
- POLA1 (DNA polymerase alpha 1, catalytic subunit)
- REN (renin)
- ROBO1 (roundabout guidance receptor 1)
- RPSA (ribosomal protein SA)
- SERPINE1 (serpin family E member 1)
- VEGFA (vascular endothelial growth factor A)
